# trr (trithorax-related) (part 2 of 2)

Organism: Drosophila melanogaster
Source: TFLink, small- and large-scale evidence

Targets, continued:
Dhc64C dhd Dhdds Dhfr Dhpr Dhx15 dia Diap1 Diap2 Dic1 Diedel Dif dikar Dim1 dind Dip-B Dip-C DIP-epsilon Dip2-RA Dis3 Dis3-RA disco disco-r dj-1beta dl
Dlc90F dlg1 Dlg5 Dlic Dlip1 Dlip2 Dlip3 Dlish dlp dlt DmelCpr66Ca Dmel\CG30456 dmGlut dmpd dmrt93B dmrt99B dmt Dmtn Dna2 DnaJ-1 DnaJ-60 DnaJ-H DnaJ-H-RB dnc dnt
Doa Doc1 Doc2 Doc3 dod Dok Dolk dome dop Dop2R dor Dora dos Dp Dp1 DPCoAC Dph2 Dph4 Dpit47 Dpm2 Dpm3 dpr11 dpr14 dpr16 dpr18
dpr19 dpr20 dpr3 dpr3-RA dpr8 Dpy-30L1 Dr Drak Drat dre4 Dredd Drep-2-RC Drep2 Drgx Drice drk drl drm dro6-RA Droj2 Dronc drongo drongo-RC drongo-RE Drp1
drpr Drsl6 Dscam1 dsd dsd-RA Dsp1 Duba DUBAI dup Dup99B Dus1 Dus2 Dus3 Dus4 dUTPase dve dwg Dyrk2 Dyrk3 E(bx) E(Pc) e(r) E(spl)m3-HLH E(spl)mbeta-HLH E(var)3-9
e(y)2 e(y)2b e(y)3 E2f1 E2f2 E3 E5 ea Eaf Eaf6 eag eas east east-RB Eato Eb1 Eb1-RA Eb1-RF ebd1 ebi ebo ec Echs1 eco EcR
Edc3 Edem1 edl EDTP eEF1alpha1 eEF1beta eEF1delta eEF2 eEF5 eEFSec Efa6 eff Efr Egfr egl Eglp1 Egm egr Eh Ehbp1 eIF1 eIF1A eIF2alpha eIF2Balpha eIF2Bdelta
eIF2Bepsilon eIF2beta eIF2gamma eIF3a eIF3b eIF3c eIF3d1 eIF3f1 eIF3g1 eIF3i eIF3j eIF3l eIF3m eIF4A eIF4B eIF4E1 eIF4E6 eIF4G1 eIF4G2 eIF4H1 eIF5 eIF5B eIF5B-RB eIF6 Eip63E
Eip74EF Eip75B Eip78C Ekar elB elgi elm EloA EloB EloC Elp1 Elp2 Elp3 Elp5 ema emb emc EMC1 EMC10 EMC2B EMC3 EMC5 EMC6 EMC8-9 emp
ems en ena enc EndoA EndoB EndoGI endos Eno Ent1 Eo Eph Eph-RC Ephrin epsilonCOP Ercc1 eRF1 eRF3 ergic53 erm ERp44 ERR Es2 esc escl
Esyt2 Etf-QO Etfb ETHR ETHR-RA Etl1 Ets21C Ets96B Ets97D eve Evi5 ewg ex exd Exd2 exex Exn Exo70 exu ey eya eyg eyg-RA fab1 fabp
faf fal Fam92 Fancd2 Fancm fand Fas1 Fas2 fat-spondin Fatp1 fax fbl Fbl6 fbp Fbw5 Fbxl4 FBXO11 fd102C fd96Cb fdl Fdx1 FeCH Fem-1 Fen1 feo
Fer1HCH Fer1HCH-RB Fer2LCH Fer3 Fhos Fib Fibp fidipidine Fim Fim-RC Fim-RD fipi Fis1 Fit1 Fit2 Fkbp12 Fkbp39 Fkbp59 fl(2)d Flacc Flad1 FLASH flfl fln Flo2
flr flw Fmo-2 Fmr1 fmt fng Fnta fog foi fok for form3 form3-RA FoxK foxo fra fra-RA fray frc FRG1 frj Frl frtz fru fry
fs(1)h fs(1)K10 fs(1)N fs(1)Yb Fs(2)Ket fs(2)ltoPP43 fs(2)ltoPP43-RA fs(2)ltoPP43-RB fsd Fsn ftz-f1 Fuca FucT6 Fur1 fuz fwd fwe fz fz3 fz4 g GAA1 GABPI Gale galectin
galectin-RA galla-1 Galphai Galphaq Galphas GalT1 gammaCOP gammaSnap1 gammaTub37C GAPsec Gart GATAd GatB GatC gb gbb Gbeta13F Gbp1 Gbp2 GCC185 gce gce-RA gcl Gclc Gclm
Gcn2 GCS2alpha GCS2beta Gdap2 Gdh Gdi Ge-1 Gef26-RC Gel gem Gem3 Gen gfA-RA Gfat2 Gfrl gft-RB Gga Ggamma1 Ggt-1 gh06087 ghi Gip gish Git Gk2
gkt GLaz GLaz-RA GlcAT-I GlcAT-S GlcT Glg1 Gli GlnRS glo Glo1 glob1 Glos GLS GluRIA Glut4EF Glyat Glyp GlyRS GM130 Gmap GNBP3 Gnf1 Gnpat Gnptab
gny goe gol Golgin245 Gorab Gp150 Gp150-RC Gp210 Gp93 Gpat4 Gpdh3 Gpo1 gpp Gr5a Graf grau grh Grip75 Grip91 grn gro grp Grp170 grsm Grx5
gry gry-RB gs Gs1 gsb gsb-n Gsc GstD1 GstD11 GstD3 GstD4 GstO1 GstO2 GstT2 GstZ1 Gtp-bp Gtpx gudu Gug gukh gus gw gwl GXIVsPLA2 GYC
Gyc76C Gycbeta100B gzl H H15 Hacd2 Hacl Hakai hang Hasp Haspin Hat1 hay Hcf Hcs HDAC1 HDAC3 HDAC4 HDAC4-RB HDAC6 HDAC6-RB hdly hdm hebe Hecw
heix Hel89B Helz HemK2 Hen1 hep heph her HERC2 Herp Hers Hex-A Hexo2 hfp hfw HGTX Hil Hinfp HINT1 HIP HIP-R Hip1 Hip14 Hipk HIPP1
Hira His2Av His3.3A His3.3B HisCl1 HisRS hiw HLH4C Hmbs Hmgcr HmgD Hmgs HmgZ Hml Hmr Hn Hnf4 hng1 hng2 Ho hog hoip holn1 homer homer-RB
hook hop Hou HP1b HP1D3csd HP5 HP5-RB Hph hpo hppy Hpr1 HPS1 HPS4 Hr3 Hr4 Hr78 Hr96 Hrb87F Hrb98DE Hrs Hs6st Hsc70-3 Hsc70-5 Hsp110 Hsp60A
Hsp67Bc Hsp68 Hsp70Ba Hsp83 HSPC300 hth htk HtrA2 hts HUWE1 hwt hyd Hydr1 Hyls1 hyx hzg I-2 Ice1 Ice2 ics Ide Idgf1 Idgf2 Idgf3 Idgf6
Idh Idh-RC Idh3b Idi if ifc Ifrd1 IFT52 IFT57 Ih Ih-RF Ih-RH IKKbeta IKKepsilon Ilk IM18 imd Iml1 Imp ImpE3 ImpL2 inc Incenp Indy ine
Ing3 Ing5 Ino80 Inos INPP5E InR IntS11 IntS2 IntS3 IntS4 IntS6 IntS8 inv Invadolysin Inx2 Ip259 IP3K1 IP3K1-RA IP3K2 Ip6k IPIP Ipk1 Ipo9 Ipp Ir-RC
Ir31a Ir48b Ir60e Ir76a Irc ire-1-RC Ire1 Irk1 Irk3 Irp-1B IRSp53 IscU Isha isoQC Iswi Itgbn ITP itpl1 itpl2 ix jagn jar Jarid2 Jasper jdp
JhI-21 jigr1 JIL-1 jim jing JMJD6 JMJD7 jog-RB Jon65Ai jp Jra jumu jvl Kank Kap-alpha3 Kap3 Karl Karl-RB Kat60 kat80 katanin-60-RA kay KdelR Kdm2 Kdm3
Kdm5 kdn Keap1 Kebab kek1 kek1-RA kek3 kek4 kel ken kermit key KFase Khc Khc-73 kibra Kif3C kin17 kis kis-RA kis-RC kkv kkv-RC klar KLHL18
Klp10A Klp31E Klp3A Klp64D Klp67A Klp98A klu kn koko koko-RF Kots KP78a KP78b Kpc1 Kr-h1 Kr-h2 kra kri Krn KrT95D krz ksh ksr kst kto
Ku80 Kua kug kuk kuk-RB Kul kune Kyat kz L l(1)10Bb l(1)G0020 l(1)G0196 l(1)G0320 l(1)G0469 l(2)05714 l(2)05714-RB l(2)10685 l(2)34Fd l(2)gd1 l(2)gl l(2)k01209 l(2)k09022 l(2)k09848 l(2)k14505
l(2)not2 l(3)04053 l(3)05822 l(3)07882 l(3)72Dn l(3)72Dp l(3)73Ah l(3)76BDm l(3)80Fg l(3)82Fd-RB l(3)82Fd-RG l(3)82Fd-RJ l(3)82Fd-RM l(3)82Fd-RN l(3)82Fd-RQ l(3)87Df l(3)L1231 l(3)psg2 L2HGDH La lab Lac lace lama Lamp1
Lamtor1 LanA LanB1 LanB2 lap Lap1 Lar lark larp Larp4B Las Lasp lawc lbe lbk lbk-RA lbl LBR ldbr lds Leash lectin-22C lectin-28C lectin-33A LeuRS-m
levy lgs Lhr lic lig lili lilli Lim1 lin-52 Lint-1 Lint-O Liprin-alpha Liprin-beta Lipt1 Lis-1 Lk6 Lkb1 lmgA lmgB Lmpt Lmx1a lncRNA:CR32368 Lnk Lnpk loaf
lobo loco lola lolal lost LPCAT Lpin Lpt lqf Lrch Lrp4 Lrpprc2 LRR Lrr47 Lrrk LS2 LSm-4 Lsm10 Lsm10-RA Lsm12a LSm7 Lst8 ltl Ltn1 LTV1
lute lva LysB LysRS LysX Lztr1 m-cup M6 M7BP mab-21 Mad Mad1 Madm Maf1 Magi mago MagR magu mahe mahj mam mamo mamo-RC MAN1 Map205
Map60 MAPk-Ak2 Marf Marf1 mars mask Mat1 mats Mau2 mbc mbc-RA MBD-like MBD-R2 mbl mbm mbo Mbs Mbs-RA mbt Mccc1 Mcm7 MCPH1 Mcr Mct1 Mctp
MCTS1 MCU Mdh1 Mdh2 mdlc mdu mdy me31B Mec2 Med MED10 MED14 MED19 MED21 MED22 MED25 MED26 MED27 MED28 MED30 MED31 MED4 MED7 MED9 Mef2
mEFG1 mEFTs Megf8 mei-38 mei-41 mei-9 mei-P22 mei-P26 mei-S332 Meics Mekk1 Meltrin Men-b MEP-1 MESK2 MESR3 MESR4 MESR4-RB MESR6 Met MetRS Mettl3 Mettl4 mew Mfap1
mfas mfas-RG mfas-RJ mfas-RK mfas-RO Mfe2 mfr mfrn MFS10 MFS14 MFS15 MFS16 MFS17 MFS3 Mgat1 Mgat2 Mgat4a mge mgl mGluR mh Mhcl mi Mi-2 mia
mia-RA mia-RB mib1 mib2 Mic26-27 Mical mid mIF2 milt mim mindy3 Mink mino mio Mio-RE mip120 Miro mirr Mitf mkg-p Mkk4 Mkp MKP-4 Mkp3 Mks1
Mlc-c Mlc2 mld mld-RA mldr Mlp84B MME1 Mmp1 Mmp1-RC Mmp1-RD Mmp2 Mms19 mmy mnb Mnn1 Mnr Mnt Mo25 Mob2 Mob4 Moca-cyp Mocs1 mod mod(mdg4) modSP
Moe mof moi mon2 Mondo moody moon mor morgue Mos Mov10 Mp MP1 Mpc1 Mpcp2 Mpi Mpp6 Mppe Mps1 mre11 mRF1 MrgBP Mrgn1 mri mrj
mrn MRP mRpL11 mRpL12 mRpL13 mRpL15 mRpL16 mRpL17 mRpL2 mRpL2-RA mRpL22 mRpL3 mRpL30 mRpL32 mRpL33 mRpL34 mRpL37 mRpL39 mRpL4 mRpL40 mRpL41 mRpL42 mRpL45 mRpL46 mRpL47
mRpL48 mRpL49 mRpL50 mRpL52 mRpL53 mRpL54 mRpL9 mRpS11 mRpS16 mRpS17 mRpS18A mRpS18B mRpS18C mRpS21 mRpS23 mRpS25 mRpS26 mRpS29 mRpS30 mRpS31 mRpS6 mrt Mrtf Mrtf-RC mrva
ms(3)K81 msb1l MSBP msd5 Msh6 msi msi-RB msk msl-1 msl-2 msl-3 msn Msp300 MsrA mst Mst36Fa Mst36Fa-RA MTA1-like Mtap Mtch mtd mtDNA-helicase mTerf3 mTerf5 MTF-1
mtgo mthl1 mthl10 mthl14 mthl15 mthl2 mthl5 Mtmr6 MtnA Mgtor Mtp Mtpalpha Mtpbeta Mtr3 Mtr4 mts mtSSB mTTF mtTFB2 mu2 mub mud mun-RB Mur11Da Mur2B
mura mura-RC mus101 mus101-RA mus201 mus301 mus312 mute Muted Mvb12 Mvd mwh mxt Myb Mybbp1A Myc myd Myd88 myo Myo31DF Myo61F MYPT-75D mys Myt1 N
Naa20A Naa30A Naa40 Naa60 Nab2 Nacalpha nAChRalpha7 nAChRbeta3 NaCP60E nAcRbeta-21C-RB Nadk1a Nadk1b Nadk2 Nadsyn Naglu Nak NANS NaPi-III NAT1 Naus Naxe nbs Nca ncd nclb
ncm Nct ND-13A ND-13B ND-15 ND-18 ND-19 ND-20 ND-23 ND-24 ND-30 ND-42 ND-49 ND-75 ND-ACP ND-AGGG ND-B12 ND-B14.5A ND-B14.5B ND-B14.7 ND-B15 ND-B16.6 ND-B17 ND-B17.2 ND-B18
ND-B22 ND-B8 ND-MLRQ ND-MWFE ND-PDSW ND-SGDH Ndae1 Ndc1 Ndc80 Ndfip NdufA3 neb Neb-cGP Nedd4 Nedd8 nej Nelf-A NELF-B Nelf-E nemy Nep7 Nepl19 Nepl20 nero nesd
NetA NetB neur Nf-YA Nf-YB Nf-YC Nf1 NFAT Nhe2 Nhe3 NHP2 NijA NimC4 Nin ninaG NiPp1 Nipsnap NKAIN NLaz Nle Nlg3 nmd nmdyn-D6 nmdyn-D7 Nmnat
nmo Nmt noc nod noi nolo Non2 Non3 nonA nonA-l Nop17l Nop56 Nop60B nopo norpA Nost not Not1 Not1-RE NP15.6 Npc1a Npc2b Npl4 Nprl3 Nrd1
Nrg nrm nrv1 nrv2 nrv3 Nrx-IV Ns1 Ns3 NSD Nse1 Nsf2 nsl1 nst Nsun2 Nsun5 Nt5a Nt5b Nt5c Ntan1 Ntf-2 Nthl1 NTPase NtR NtR-RA Nuak
nub Nubpl NUCB1 nudC nuf nuf-RB Nuf2 Nufip Nufip-RA Nulp1 Nup133 Nup153 Nup154 Nup188 Nup205 Nup214 Nup35 Nup37 Nup43 Nup44A Nup50 Nup54 Nup58 Nup62 Nup75
Nup93-1 Nup98-96 Nurf-38 nwk nwk-RA nxf2 Nxf3 nxf4 oaf Oat Oatp30B Oatp30B-RC Oatp74D Obp93a Obp99b oc ocm Ocrl Oda Odj Oga Ogdh Ogg1 okr olf186-M
Oli omd opa Optix or Or63a Or67b Orai orb2 Orc2 Orc3 Orc4 Orc5 Orcokinin Orct ORF1 orion Orp8 osa Osbp Oscillin Oseg1 Oseg5 osi osp
Ost48 OstDelta osy Ote otp ova ox OXA1L Oxp oxt oys p p130CAS p130CAS-RA p190 p24-1 p38a p38b p47 p53 P58IPK P5CDh1 P5cr-2 p8 Pa1
pAbp Pabp2 Paf-AHalpha Paics pain Paip2 Pak Pak3 Pal1 pall pan PAN2 PAN3 Panx PAPLA1 para Parg Paris park Parp1 parvin pasi2 Pask Past1 Past1-RB
Pat1 path Patj Patr-1 Patronin pav Pax Pax-RF pb Pbp45 Pbp49 Pc PCB Pcf11 Pcf11-RA pch2 PCID2 Pcif1 pck pck-RC pcm Pcmt PCNA pcs Pcyt1
PDCD-5 Pdcd4 Pde11 Pde8 pdgy Pdhb Pdi Pdk Pdk1 pdm3 Pdp Pdp1 pds5 Pdss2 PDZ-GEF peb Pef PEK pelo Pen pen-2 Pep Pepck pes Pex1
Pex11c Pex13 Pex19 Pex2 Pex5 Pez Pez-RA Pfdn1 Pfdn5 Pfk Pfrx Pfrx-RA Pgam5 Pgant1 pgant10 Pgant3 Pgant4 Pgant7 Pgant9 PGAP1 PGAP2 PGAP5 pgc Pgk Pglym78
Pgm2a PGRP-LA PGRP-LB PGRP-LC PGRP-LD PGRP-LF PGS1 ph-d ph-d-RB ph-p Phb1 Phb2 PheRS-m Phf7 PhKgamma PhKgamma-RA pho phr6-4 phtf phu PI31 Pi3K21B Pi3K68D Pi3K92E Pi4KIIIalpha
pic pico pie Piezo Pif1 Pif1A Pif1B PIG-B PIG-C PIG-G PIG-H PIG-K PIG-L PIG-N PIG-T PIG-U PIG-Wb PIG-Z pigeon pigs Pih1D1 Pink1 Pino pinta PIP4K
pippin pira pit pita Pits pk Pka-C1 Pka-C3 Pka-R1 Pka-R2 pkaap Pkc98E Pkn Plap Plc21C Pld Pldn PlexA plexA-RB PlexB pll Plp plum plx PMCA
Pmi Pms2 Pngl Pnn pnr pnt pnut pod1 poe PolA1 PolA2 PolD1 PolD2 POLDIP2 PolE2 PolE4 PolG2 PolI polo Polr1A Polr1C Polr1D Polr1E Polr1F Polr1H
Polr2C Polr2D Polr2F Polr2H Polr2I Polr2M Polr3A Polr3B Polr3E PolrMT polybromo polybromo-RA PolZ2 Pomp pon Pop1 Pop2 Pop4 por porin Poxm Pp1-87B Pp1alpha-96A Pp2A-29B PP2A-B'-RC
PP2A-B'-RK Pp2C1 Pp4-19C Ppa Ppat-Dpck Ppcdc PpD3 ppk29 ppl Ppn Ppox PPP1R15 PPP4R2r pps pps-RA Ppt1 Ppt2 PpV PQBP-1-RA PQBP1 pr prage PRAS40 Prat prd1
pre-mod(mdg4)-AA pre-mod(mdg4)-N pre-mod(mdg4)-O prel prg Prim2 primo-1 PRL-1 prod prominin-like Prosalpha3 Prosalpha4 Prosalpha5 Prosalpha6 Prosalpha7 Prosap Prosbeta1 Prosbeta2 Prosbeta2R2 Prosbeta5 Prosbeta6 Prosbeta7 Prp16 Prp19 Prp3
Prp31 Prp40 Prp5 Prp6 Prp8 Prps Prtl99C prtp Prx2 Prx3 Prx4 Prx5 ps ps-RK Psa Psa-RA Psa-RC Psc Psf1 Psf2 Psf3 Psi psidin Psn psq
Pss Pstk ptc Pten pths Ptip PTP-ER Ptp10D Ptp52F Ptp69D Ptp99A Ptpa Ptpa-RA Ptpmeg Ptpmeg2 Ptx1 Pu pum Pur-alpha Pus1 Pus10 put put-RA Pvf1 Pvf2
Pvr Pvr-RA Pvr-RF px px-RC pxb PXo Pxt pyd pyd-RJ PyK Pym pyr Pyroxd1 pzg QC QIL1 qin qkr54B qkr58E-3 qless qm qtc r-l r2d2
Rab1 Rab10 Rab11 Rab11-RB Rab14 Rab18 Rab19 Rab2 Rab21 Rab21-RC Rab23 Rab26 Rab27 Rab3-GAP Rab30 Rab32 Rab35 Rab39 Rab40 Rab5 Rab7 Rabex-5 RabGGTa RabX1 RabX6
Rac2 Rack1 Rad17 Rad17-RA rad201 Rad23 rad50 Rad51D Rae1 Raf RagA-B Rala Ran Ranbp16 RanBP3 RanBPM Rap1 RapGAP1 ras Ras64B Ras85D raskol RASSF8 Rat1 Ravus
raw rb Rb97D Rbbp5 Rbcn-3A Rbcn-3B Rbf Rbf2 Rbfox1 Rbm13 Rbp1 Rbp2-RB Rbsn-5 Rca1 Rcc1 Rcd-1 Rcd2 Rcd4 rdgA rdgB rdgBbeta rdog rdx rec Reck
RecQ4 RecQ4-RA RecQ5 RecQ5-RB red ReepA ReepB ref(2)P REG Reg-2 Reg-5 Regnase-1 regucalcin regucalcin-RD Remo rempA Reph repo Reps REPTOR retm retn Rev1 Rexo5 RfC3
RfC38 RFeSP rg Rgk2 rgn rgr rgr-RA Rh5 Rhau rhea rhea-RA Rheb rhi rho rho-6 rho-6-RB rho-7 Rho1 RhoBTB RhoGAP100F RhoGAP18B RhoGAP18B-RD RhoGAP19D RhoGAP68F RhoGAP71E
RhoGAP92B RhoGAP93B RhoGAPp190 RhoGDI RhoGEF3 RhoGEF4 RhoL RhoU RIC-3 ric8a rictor Rim2 Rint1 RIOK2 Rip11 Ripalpha Rlb1 Rlip Rm62 Rme-8 Rme-8-RA RN-tre RNASEK RNaseX25 Rnb
Rnf11 RNF220 rngo Rnmt rno Rnp4F RnpS1 ro robo-RB robo1 robo2 Roc1a Roc2 Roe1 roh Rok Rop roq rost row Rox8 RPA3 Rpe Rpi rpk
rpk-RA RpL10Ab RpL11 RpL13 RpL13A RpL14 RpL15 RpL18A RpL19 RpL21 RpL22 RpL23 RpL23A RpL24-like RpL26 RpL27 RpL27A RpL28 RpL29 RpL3 RpL30 RpL31 RpL32 RpL34b RpL35
RpL35-RA RpL35A RpL36 RpL36A RpL37-1 RpL38 RpL40 RpL41 RpL6 RpL7 RpL7-like RpL8 RpL9 RpLP0 RpLP0-like RpLP1 RpLP2 Rpn1 Rpn10 Rpn11 Rpn13 Rpn2 Rpn5 Rpn6 Rpn7
Rpn8 Rpn9 Rpp20 Rpp25 RpS10a RpS10b RpS11 RpS12 RpS14a RpS14b RpS15 RpS15Aa RpS15Ab RpS16 RpS17 RpS19a RpS2 RpS20 RpS21 RpS23 RpS24 RpS25 RpS26 RpS27 RpS27A
RpS28a RpS28b RpS29 RpS30 RpS3A RpS4 RpS5a RpS6 RpS7 Rpt1 Rpt2 Rpt3 Rpt4 Rpt4-RA Rpt5 Rpt6 Rpt6R Rrp42 Rrp45 Rrp46 Rrp47 Rrp5 Rrp6 Rrp6-RB Rsbp15
rst rswl Rtc1 RtcB Rtf1 RtGEF Rtnl1 Rtnl1-RD rtv Rubicon rumi rump rut rux RyR S S2P S6k S6KL Sac1 Saf-B salm Sam-S SamDC Samuel
san Sans Sap-r Sar1 Sara Sarm Sas10 sau sax sax-RA sax-RB Saysd1 sba sbb Sbds Sbf sbm Sc2 Sc2-RA SC35 SC35-RB scaf SCaMC Scamp SCAR
SCAR-RA SCCRO3 Sce scf Scgalpha schlank Scm scny Scox ScpX Scr scramb1 scramb2 scrib scro Scsalpha1 ScsbetaA ScsbetaG scu scyl sd sda Sdc SdhA SdhBL
SdhC sdt sdt-RB sea Sec13 Sec16 Sec22 Sec23 sec24-RA Sec24AB Sec24CD Sec3 Sec31 Sec61alpha Sec61beta Sec61gamma Sec71 Sec8 Secp43 SecS sei Seipin sel SelG SelR
SelT Sema1b Sema2a Sema5c sens-2 Sep4-RG Septin4 SERCA Serinc SerT sesB Sesn Set Set1 Set2 Set8 Setd3 Setx SF1 SF1-RA Sf3a1 Sf3b1 Sf3b2 sfl Sfmbt
Sfp24F Sfxn1-3 Sfxn2 Sgf29 sgg sgl sgll Sgs3 Sgt Sgt1 Sh3beta SH3PX1 Shab shams Shawn Shc shep shg shi Shmt shn shn-RC shot shps shtd
shv sick side side-II side-RB side-VII SIFaR Sik3 sima simj Sin-RC Sin1 Sin3A sina sip1 sip3 Sirt1 Sirt2 Sirt4 Sirt7 Sirup siz Sk2 skd SKIP
sktl sky sl Slbp Slc45-1 SLC5A11 Sld5 slgA Slh sli slim SLIRP2 sll Slmap slmb slmo slo slp1 slp2 Slu7 slv slx1 SmB SMC1 SMC2
SMC3 SMC6 SmD1 SmD2 SmD3 SmE smg Smg5 smid Smn smo smp-30 Smr Sms SMSr Smug Smyd5 snama Snap24 Snapin snf SNF4Agamma Snm1 sno Snoo
Snoo-RD Snp snRNP-U1-70K snRNP-U1-C SNRPG Snx1 Snx16 Snx27 Snx3 Snx6 snz so Socs16D Socs16D-RA Socs36E Sod1 Sod2 sofe sog solo Son sordd1 Sou sowah Sox102F
Sox14 Sox21b SoxN SoYb sp3 Sp7 spag SPARC spas Spase12 Spase22-23 Spase25 Spc25 spdi SpdS Spec2 spen Spf45 spg Spg7 spi spidey spin Spindly spir
Sply Spn spn-E Spn-RA Spn27A Spn28Db Spn55B Spn77Bb Spn88Ea Spn88Eb SPoCk SPoCk-RC spoon Spp SppL Spps spri Sps1 Spt-I Spt20 spt4 Spt6 Spx spz spz6
Sqor squ sqz sr sra Sras Src64B SREBP Srg3 srp Srp14 Srp14-RB Srp19 Srp54 Srp54k SRPK SRPK-RA SRPK-RB SRPK-RC Srrm1 srw Sry-delta ss Ssadh Ssdp
Ssdp-RB Sse ssh ssp ssp2 ssp3 SsRbeta sstn Ssu72 ssx sta Stam Stat92E stau stc stck step stet stg sti Stim stl Stlk stmA Stoml2
Strica Strip Stt3A Stt3B STUB1 stwl stx sty Su(dx) Su(H) su(Hw) Su(P) su(sable) Su(Tpl) Su(var)2-10 Su(var)2-10-RG Su(var)2-10-RI Su(var)2-HP2 Su(var)3-3 Su(var)3-7 Su(var)3-9 su(w[a]) Su(z)2 subdued Sucb-RA
Sugb Sulf1 Sumo sunn superdeath Sur-8 Surf1 Surf4 Surf6 sut1 sv Svil svp svr sw swa SWIP Swip-1 swm Swt1 sxc Sxl Syb Sym Syn1
Syn2 Syn2-RE Synd syndapin Syp Syt14 Syx13 Syx16 Syx17 Syx18 Syx1A t T3dh T48 tacc tacc-RA tacc-RE Taf1 Taf10 Taf10b Taf12 Taf13 TAF1B TAF1C-like Taf2
Taf3 Taf4 Taf6 Taf7 Taf8 Taf9 Tailor Tak1 Taldo Tango1 Tango10 Tango11 Tango14 Tango2 Tango4 Tango5 Tango6 tant Tao tapas Tapdelta tara Targ3 Task6 Task7
tau tay Tb Tbc1d15-17 TBC1D16 Tbc1d22 TBC1D23 Tbc1d8-9 Tbca Tbcb Tbce Tbp TBPH Tctp Tdg Tdrd3 tea tej Tektin-C Ten-a Tep2 Tep4 TepIV-RA TER94 Tes
Tet tex tey TFAM TfAP-2 Tfb1 Tfb4 Tfb5 TfIIA-L TfIIA-S TfIIEalpha TfIIFalpha TfIIFbeta TfIIS Tg Tgi tgo Tgs1 Tgt TH1 THADA Thd1-RA THG tHMG2 Thor
thr Tim10 Tim17b Tim17b1 Tim22 Tim23 Tim8 Tim9b timeout Timp tin Tina-1 tinc Tip60 Tis11 tko tkv tkv-RA tkv-RC Tl Tlk tlk-RC Tm1 TM4SF TM9SF2
TM9SF3 Tmem18 Tmem63 Tmep Tmf tmod tmod-RA tmod-RC TMS1-RA Tmtc3 Tmx3 tna tna-RB Tnks Tnpo-SR Tob toc toc-RF tok Toll-7 Tollo Tom40 Tom7 Tom70 Tomosyn
Top1 Top2 Top3alpha Top3beta TORIP Torsin tos tou tow toy TP53INP Tpc1 Tpi TppII Tpst Tpt tra2 Traf4 tral TRAM Trap1 Trax Trax-RB trbd trbl
trc Trc8 Tre1 Treh Trf2 Trf4-1 trh Trim9 trio trio-RA trio-RE Trl trmt44 trol Trp1 Trp1-RB Trpgamma Trpm TrpRS trr trsn trx Trx2 Trxr1 TrxT
Try29F Ts Tsc1 Tsen2 Tsen34 Tsf2 tsh Tsp26A Tsp39D Tsp3A Tsp42Ed Tsp42Ee Tsp42Ef Tsp66E Tsp86D Tsp96F Tsp97E Tspo Tsr1 tsu Ttc1 Ttc19 Ttc7 Ttd14 tth
ttk TTLL4A TTLL4B ttm50 tub tud Tudor-SN tun tup Tusp Tusp-RC tw tweek twi twin twit twr twz Txl tyf tyn TyrRS tzn U2A U4-U6-60K
Uba1 Uba5 Ubc10 Ubc2 Ubc4 Ubc6 Ubc7 UbcE2H UbcE2M Ube3a Ubi-p63E Ubqn Ubr1 Ubr3 Uch-L5 Uck Ucp4A udd Ufc1 Ufd1 Ufd4 Ufm1 Ufsp1 Ugt302C1 Ugt316A1
Ugt35A1 Ugt35D1 UK114 Ulp1 unc Unc-115a unc-119 unc-13 unc-13-RB unc-13-RC unc-4 unc-5 Unc-76 unk uno unpg Upf1 Upf2 upSET Uqcc1 UQCR-11 UQCR-14 UQCR-C2 UQCR-Q Uros1
Use1 Usf Usf-RB ush usp Usp1 Usp10 Usp12-46 Usp15-31 Usp16-45 Usp2 Usp30 Usp39 Usp47 Usp5 Usp7 Utx uzip ValRS-m vap Vap33 vari vari-RB vas Vav
veil velo vers vg Vha100-2 Vha13 Vha14-1 Vha16-1 Vha16-5 Vha26 Vha36-1 Vha44 Vha55 Vha68-2 VhaAC39-2 VhaAC45 VhaM9.7-a VhaPPA1-1 VhaSFD Vhl viaf vib vig vih vimar
Vinc vir vir-1 vkg vkg-RA vlc Vlet vls Vm32E Vml Vps11 Vps13B Vps16A Vps26 Vps29 Vps33B Vps35 Vps36 Vps39 Vps45 Vps51 Vps53 Vps8 Vrp1 Vrp1-RE
vsg Vsx1 Vsx2 vtd vtd-RA Vti1a Vti1b vvl wake wal wap wapl WASp waw wb wb-RB Wbp2 wcd wcy wda wdb Wdfy2 wdn Wdr24 Wdr33
Wdr37 Wdr59 Wdr62 Wdr82 wech Wee1 wek wfs1 wg wge wgn whd wkd wmd wnd Wnk woc woc-RB wol wrd WRNexo Wsck wts wuho wun
wun2 X11L Xe7 xit xmas XNP Xpac XRCC1 Xrcc2 Xrp1 yata yellow-f yellow-f2 yellow-g yellow-g-RA yem Yif1 yin Yip1d1 yki Ykt6 YME1L yps yrt Ythdc1
ytr yuri z Zasp66 Zcchc7 Zdhhc8 zf30C zfh1 zfh2 Zif zip Zip102B Zip48C Zip71B Zip99C ZIPIC Ziz Zmynd8 Zn72D ZnT41F ZnT49B ZnT63C zpg Zpr1 zuc
Zw Zw10 Zwilch Zyx
